Organism: Mus musculus
Source: Enrichr library MGI Mammalian Phenotype Level 4 2024
Set type: genes associated with a phenotype
Resource: http://www.informatics.jax.org/

Genes (31):
- Gpr37l1 (G protein-coupled receptor 37-like 1)
- Akr1c6 (aldo-keto reductase family 1, member C6)
- Smn1 (survival motor neuron 1)
- Chrnb2 (cholinergic receptor nicotinic beta 2 subunit)
- Abca2 (ATP-binding cassette, sub-family A member 2)
- Atp1a3 (ATPase, Na+/K+ transporting, alpha 3 polypeptide)
- Htt (huntingtin)
- Drd4 (dopamine receptor D4)
- Foxs1 (forkhead box S1)
- Galnt14 (polypeptide N-acetylgalactosaminyltransferase 14)
- Adam18 (a disintegrin and metallopeptidase domain 18)
- Lrrk2 (leucine-rich repeat kinase 2)
- Vapb (vesicle-associated membrane protein, associated protein B and C)
- Htr7 (5-hydroxytryptamine (serotonin) receptor 7)
- Folh1 (folate hydrolase 1)
- Ilkap (integrin-linked kinase-associated serine/threonine phosphatase 2C)
- Cd44 (CD44 antigen)
- Nlgn3 (neuroligin 3)
- Kndc1 (kinase non-catalytic C-lobe domain (KIND) containing 1)
- Lpar5 (lysophosphatidic acid receptor 5)
- Camk2a (calcium/calmodulin-dependent protein kinase II alpha)
- Ifitm1 (interferon induced transmembrane protein 1)
- Arl6ip5 (ADP-ribosylation factor-like 6 interacting protein 5)
- Adra1d (adrenergic receptor, alpha 1d)
- Mmp24 (matrix metallopeptidase 24)
- Arx (aristaless related homeobox)
- Kalrn (kalirin, RhoGEF kinase)
- Nos1 (nitric oxide synthase 1, neuronal)
- Slitrk2 (SLIT and NTRK-like family, member 2)
- Senp1 (SUMO1/sentrin specific peptidase 1)
- Elovl6 (ELOVL fatty acid elongase 6)

Gene list: Enhanced Coordination MP:0003858
